Organism: Rattus norvegicus
Source: Rat Genome Database disease ontology annotations
Evidence codes: ISO sequence orthology

Genes annotated directly (381):
- Ptdss1: ISO from ClinVar PMID:25741868
- Nars1 (asparaginyl-tRNA synthetase 1): ISO from ClinVar PMID:25741868
- Mttp: ISO from ClinVar PMID:25741868
- Gabrb2 (gamma-aminobutyric acid type A receptor subunit beta 2): ISO from ClinVar PMID:25741868
- Smarca2: ISO from ClinVar PMID:22366787
- Trpm4: ISO from ClinVar PMID:21887725
- Abcc6: ISO from ClinVar PMID:11536079
- Atp7a: ISO from ClinVar PMID:18414213
- Atp7b: ISO from ClinVar PMID:10453196
- Triobp: ISO from ClinVar PMID:24033266
- Ncf4: ISO from ClinVar PMID:28492532
- Alg2: ISO from ClinVar PMID:25741868
- Myt1l (myelin transcription factor 1-like): ISO from ClinVar PMID:25741868
- Lrba: ISO from ClinVar PMID:25741868
- Fbn1: ISO from ClinVar PMID:21594993
- Dyrk1a: ISO from ClinVar PMID:25741868
- Cyp11b3: ISO from ClinVar PMID:12788848
- Scnn1b: ISO from ClinVar PMID:25741868
- Polg: ISO from ClinVar PMID:11555352
- Dok7: ISO from ClinVar PMID:25741868
- Pah: ISO from ClinVar PMID:10394930
- Stat1: ISO from ClinVar PMID:25741868
- Cdh1: ISO from ClinVar PMID:25741868
- Syt1 (synaptotagmin 1): ISO from ClinVar PMID:25741868
- Mpo: ISO from ClinVar PMID:15108282
- Nthl1: ISO from ClinVar PMID:25741868
- Nsd2: ISO from ClinVar PMID:25741868
- Megf10 (multiple EGF-like domains 10): ISO from ClinVar PMID:25741868
- Vipas39: ISO from ClinVar PMID:20190753
- Mybpc1: ISO from ClinVar PMID:25741868
- Pcgf2: ISO from ClinVar PMID:25533962
- Arf6: ISO from ClinVar PMID:25741868
- Zfp335: ISO from ClinVar PMID:25741868
- Cc2d1a: ISO from ClinVar PMID:25741868
- Mdh2: ISO from ClinVar PMID:27989324
- Eif2s3: ISO from ClinVar PMID:25741868
- Osmr: ISO from ClinVar PMID:25741868
- Srrt: ISO from ClinVar PMID:25741868
- Gnb1 (G protein subunit beta 1): ISO from ClinVar PMID:25485910
- Ep300: ISO from ClinVar PMID:25741868
- Slc35a2: ISO from ClinVar PMID:25741868
- Thoc6 (THO complex subunit 6): ISO from ClinVar PMID:25741868
- Map2k2: ISO from ClinVar PMID:24033266
- Gucy2c: ISO from ClinVar PMID:25741868
- Hivep2: ISO from ClinVar PMID:12527760
- Asip: ISO from CTD PMID:32937126
- Cit: ISO from ClinVar PMID:25741868
- Kcna1: ISO from ClinVar PMID:23349320
- Des (desmin): ISO from ClinVar PMID:17325244
- Slc34a1: ISO from ClinVar PMID:25741868
- Traf7: ISO from ClinVar PMID:25741868
- Tmem67: ISO from ClinVar PMID:20232449
- Sugct: ISO from ClinVar PMID:18925613
- Ryr3: ISO from ClinVar PMID:28492532
- Col2a1: ISO from ClinVar PMID:17078022
- Kcnq2: ISO from ClinVar PMID:25741868
- Klhl7: ISO from ClinVar PMID:17576681
- Col6a1: ISO from ClinVar PMID:20302629
- Kdm5c: ISO from ClinVar PMID:25666439
- Smarcb1: ISO from ClinVar PMID:18285426
- Sin3a: ISO from ClinVar PMID:25741868
- Crebbp: ISO from ClinVar PMID:18414213
- Ypel3: ISO from ClinVar PMID:25741868
- Xiap: ISO from ClinVar PMID:19398375
- Abl1: ISO from ClinVar PMID:25741868; ISO from CTD PMID:28288113
- Yars1: ISO from ClinVar PMID:25741868
- Champ1: ISO from ClinVar PMID:23020937
- Arsl: ISO from ClinVar PMID:17576681
- Magel2: ISO from ClinVar PMID:25741868
- Smarca4: ISO from ClinVar PMID:25741868
- Igf1r: ISO from ClinVar PMID:25741868
- Atrx (ATRX, chromatin remodeler): ISO from ClinVar PMID:25741868
- Afg2a: ISO from ClinVar PMID:25741868
- Ube2a: ISO from ClinVar PMID:25741868
- Bmpr1b: ISO from ClinVar PMID:25741868
- Hibch: ISO from ClinVar PMID:25741868
- Wwox (WW domain-containing oxidoreductase): ISO from ClinVar PMID:25741868
- Ebf3: ISO from ClinVar PMID:25741868
- Idua: ISO from ClinVar PMID:25741868
- Dmd: ISO from ClinVar PMID:10909857
- Pmm2: ISO from ClinVar PMID:10386614
- Sucla2: ISO from ClinVar PMID:25741868
- Rfx7: ISO from ClinVar PMID:25741868
- Isca2: ISO from ClinVar PMID:25539947
- Pitx2: ISO from ClinVar PMID:15895993
- Dpagt1: ISO from ClinVar PMID:22742743
- Gjb2 (gap junction protein, beta 2): ISO from ClinVar PMID:10204859
- Slc39a14: ISO from ClinVar PMID:25741868
- Cyp17a1: ISO from ClinVar PMID:10720067
- Alpl: ISO from ClinVar PMID:25741868
- Plod1: ISO from ClinVar PMID:10874315
- Hcfc1: ISO from ClinVar PMID:28492532
- Gria3: ISO from ClinVar PMID:20716669
- Vrk1: ISO from ClinVar PMID:19646678
- Arfgef2: ISO from ClinVar PMID:25741868
- Mefv: ISO from ClinVar PMID:10090880
- Mc2r: ISO from ClinVar PMID:25741868
- Hesx1: ISO from ClinVar PMID:19093031
- Emd: ISO from ClinVar PMID:25741868
- Kcnb2: ISO from ClinVar PMID:25741868
- Otc: ISO from ClinVar PMID:25741868
- Clcn3: ISO from ClinVar PMID:25741868
- Lrrc56: ISO from ClinVar PMID:28492532
- Kmt2a: ISO from ClinVar PMID:22795537
- Armc9: ISO from ClinVar PMID:25741868
- Tcf4 (transcription factor 4): ISO from ClinVar PMID:16199547
- Ogt: ISO from ClinVar PMID:25741868
- Rara: ISO from ClinVar PMID:15193451
- Srcap: ISO from ClinVar PMID:25433523
- Nalcn: ISO from ClinVar PMID:25741868
- Ctnnb1: ISO from ClinVar PMID:25741868
- Suclg1: ISO from ClinVar PMID:25741868
- Pten: ISO from ClinVar PMID:21828076
- Kif1a: ISO from ClinVar PMID:25741868
- Kcna2: ISO from ClinVar PMID:28492532
- Kat6b: ISO from ClinVar PMID:22265014
- Tbck: ISO from ClinVar PMID:25741868
- Deaf1: ISO from ClinVar PMID:28492532
- Btd: ISO from ClinVar PMID:10206677
- Arid1b: ISO from ClinVar PMID:17576681
- Selenon: ISO from ClinVar PMID:12192640
- Cdc42: ISO from ClinVar PMID:25741868
- Syne2: ISO from ClinVar PMID:28492532
- Padi3: ISO from ClinVar PMID:25741868
- Fdxr (ferredoxin reductase): ISO from ClinVar PMID:25741868
- Alg1: ISO from ClinVar PMID:17576681
- Mcf2: ISO from ClinVar PMID:25741868
- Sh3bp2: ISO from ClinVar PMID:28492532
- Trmu: ISO from ClinVar PMID:19732863
- Raf1: ISO from ClinVar PMID:17603482
- Sting1: ISO from ClinVar PMID:25741868
- Csnk2a1: ISO from ClinVar PMID:11574463
- Dsp: ISO from ClinVar PMID:25741868
- Ctsc: ISO from ClinVar PMID:28492532
- Antxr2: ISO from ClinVar PMID:12973667
- Npc1: ISO from ClinVar PMID:10521290
- Med12: ISO from ClinVar PMID:28492532
- Nrxn1: ISO from ClinVar PMID:25741868
- Pdha1: ISO from ClinVar PMID:25741868
- Trnt1: ISO from ClinVar PMID:28492532
- Slc33a1: ISO from ClinVar PMID:32581362
- Abcb4: ISO from ClinVar PMID:25741868
- Ptpn11: ISO from ClinVar PMID:11704759
- Nbas: ISO from ClinVar PMID:25741868
- Col7a1: ISO from ClinVar PMID:12787275
- Ap4m1 (adaptor related protein complex 4 subunit mu 1): ISO from ClinVar PMID:17576681
- Epg5: ISO from ClinVar PMID:25741868
- Dysf (dysferlin): ISO from ClinVar PMID:19084402
- Commd8 (COMM domain containing 8): ISO from ClinVar PMID:25741868
- Morc2: ISO from ClinVar PMID:25741868
- Fgfr3: ISO from ClinVar PMID:10053006
- Eif2ak2: ISO from ClinVar PMID:25741868
- Pqbp1: ISO from ClinVar PMID:25741868
- Aars1: ISO from ClinVar PMID:25741868
- Actl6b: ISO from ClinVar PMID:25741868
- Snx27 (sorting nexin 27): ISO from ClinVar PMID:28492532
- Gria4: ISO from ClinVar PMID:25741868
- Pogz: ISO from ClinVar PMID:22542183
- Frmpd4: ISO from ClinVar PMID:25741868
- Rit1: ISO from ClinVar PMID:23791108
- Trio: ISO from ClinVar PMID:25741868
- Cftr (CF transmembrane conductance regulator): ISO from ClinVar PMID:10639207
- Nipbl: ISO from ClinVar PMID:25125236
- Mycn: ISO from ClinVar PMID:25741868
- Cln3: ISO from ClinVar PMID:28492532
- Kcnv2: ISO from ClinVar PMID:17896311
- Rnu4-2: ISO from ClinVar PMID:25741868
- Kdm3b: ISO from ClinVar PMID:25741868
- Echdc1: ISO from ClinVar PMID:25741868
- Zbtb20 (zinc finger and BTB domain containing 20): ISO from ClinVar PMID:25741868
- Hars1: ISO from ClinVar PMID:17576681
- Mipep: ISO from ClinVar PMID:25741868
- Hax1: ISO from ClinVar PMID:17187068
- Slc5a1: ISO from ClinVar PMID:25741868
- Ryr1: ISO from ClinVar PMID:25741868
- Clcnkb: ISO from ClinVar PMID:25741868
- Polr3a: ISO from ClinVar PMID:25741868
- Dhx9: ISO from ClinVar PMID:25741868
- Actg1: ISO from ClinVar PMID:25741868
- Slitrk4: ISO from ClinVar PMID:25741868
- Slc6a1: ISO from ClinVar PMID:28492532
- Hbb-b1: ISO from ClinVar PMID:14576320
- mt-Co1: ISO from ClinVar PMID:15647368
- Vps13b: ISO from ClinVar PMID:15141358
- Ghsr (growth hormone secretagogue receptor): ISO from ClinVar PMID:14715843
- Ppp5c: ISO from ClinVar PMID:35361529
- Acads: ISO from ClinVar PMID:14506246
- Ppfia3: ISO from ClinVar PMID:25741868
- Pcdh19: ISO from ClinVar PMID:25741868
- Spop: ISO from ClinVar PMID:25741868
- Cltc: ISO from ClinVar PMID:25741868
- Col11a1: ISO from ClinVar PMID:28492532
- Abcb11: ISO from ClinVar PMID:10579978
- Stxbp1: ISO from ClinVar PMID:18414213
- Dock8: ISO from ClinVar PMID:25741868
- Acta2 (actin alpha 2, smooth muscle): ISO from ClinVar PMID:25741868
- Kdm1a: ISO from ClinVar PMID:25741868
- Nras: ISO from ClinVar PMID:25741868
- Vars2: ISO from ClinVar PMID:12345
- Eef1a2: ISO from ClinVar PMID:25741868
- Pafah1b1: ISO from ClinVar PMID:10441340
- Tnfrsf1a (TNF receptor superfamily member 1A): ISO from ClinVar PMID:25741868
- Gfer: ISO from ClinVar PMID:25741868
- Cacna1d: ISO from ClinVar PMID:28492532
- Asxl3: ISO from ClinVar PMID:25741868
- Actl6a: ISO from ClinVar PMID:25741868
- Mbtps2 (membrane-bound transcription factor peptidase, site 2): ISO from ClinVar PMID:25741868
- Kansl1: ISO from ClinVar PMID:25741868
- Lias: ISO from ClinVar PMID:17576681
- Plekhg2: ISO from ClinVar PMID:25741868
- Tsc2: ISO from ClinVar PMID:25741868
- Neb: ISO from ClinVar PMID:25741868
- Slc16a2: ISO from ClinVar PMID:20083155
- Gbe1: ISO from ClinVar PMID:25741868
- Acadm: ISO from ClinVar PMID:11346377
- Scn2a: ISO from ClinVar PMID:12620097
- Grin1: ISO from ClinVar PMID:25741868
- Fancb: ISO from ClinVar PMID:25741868
- Fance: ISO from ClinVar PMID:25741868
- Ankrd11: ISO from ClinVar PMID:25741868
- Piezo2: ISO from ClinVar PMID:24726473
- Gnas: ISO from ClinVar PMID:25741868
- Pex6: ISO from ClinVar PMID:15542397
- Atp1a3: ISO from ClinVar PMID:15260953
- Aspm: ISO from ClinVar PMID:19028728
- Vwf: ISO from ClinVar PMID:16985174
- Mars1: ISO from ClinVar PMID:24103465
- Slc26a4: ISO from ClinVar PMID:10700480
- Qrich1: ISO from ClinVar PMID:25741868
- Slc26a3: ISO from ClinVar PMID:16199547
- Stk11: ISO from ClinVar PMID:25741868
- Setd5: ISO from ClinVar PMID:25741868
- Gabra3: ISO from ClinVar PMID:27572814
- Tert: ISO from ClinVar PMID:28492532
- Apc (APC regulator of WNT signaling pathway): ISO from ClinVar PMID:1316610
- Poc1a: ISO from ClinVar PMID:25741868
- Ldlr (low density lipoprotein receptor): ISO from ClinVar PMID:11317361
- Zmynd11: ISO from ClinVar PMID:25217958
- Myo15a: ISO from ClinVar PMID:17546645
- Kif11 (kinesin family member 11): ISO from ClinVar PMID:25741868
- Poglut1: ISO from ClinVar PMID:28492532
- Col1a1: ISO from ClinVar PMID:17078022
- Ddx11: ISO from ClinVar PMID:25741868
- Necap1: ISO from ClinVar PMID:25741868
- Eda: ISO from ClinVar PMID:25741868
- Mapk8ip3: ISO from ClinVar PMID:25741868
- Ash1l: ISO from ClinVar PMID:25363760
- Efl1: ISO from ClinVar PMID:25741868
- Slc4a1: ISO from ClinVar PMID:25741868
- Ttn: ISO from ClinVar PMID:22335739
- Tcf20: ISO from ClinVar PMID:25741868
- Sptan1 (spectrin, alpha, non-erythrocytic 1): ISO from ClinVar PMID:25741868
- Pycr1: ISO from ClinVar PMID:19648921
- Dync1h1: ISO from ClinVar PMID:23603762
- Mvk: ISO from ClinVar PMID:10369261
- Slc39a13: ISO from ClinVar PMID:25741868
- Rsph4a: ISO from ClinVar PMID:16199547
- Ggcx: ISO from ClinVar PMID:18800149
- Ift172: ISO from ClinVar PMID:25741868
- Son: ISO from ClinVar PMID:25741868
- Nlrp3: ISO from ClinVar PMID:11687797
- Huwe1 (HECT, UBA and WWE domain containing E3 ubiquitin protein ligase 1): ISO from ClinVar PMID:25741868
- Usp9x: ISO from ClinVar PMID:28492532
- Ctc1: ISO from ClinVar PMID:22899577
- Dvl1: ISO from ClinVar PMID:25741868
- Msh2: ISO from ClinVar PMID:25186627
- Ercc8: ISO from ClinVar PMID:19894250
- Pigk: ISO from ClinVar PMID:25741868
- Grin2b: ISO from ClinVar PMID:25356899
- Fuca1: ISO from ClinVar PMID:10094192
- Mpi: ISO from ClinVar PMID:25741868
- Snx14: ISO from ClinVar PMID:25439728
- Lztr1: ISO from ClinVar PMID:24362817
- Pmp22: ISO from ClinVar PMID:10399754
- Puf60: ISO from ClinVar PMID:25741868
- Alms1: ISO from ClinVar PMID:25741868
- Kynu: ISO from ClinVar PMID:25741868
- Tubb3: ISO from ClinVar PMID:18414213
- G6pc1: ISO from ClinVar PMID:10094563
- Flna: ISO from ClinVar PMID:25741868
- Chrnb2: ISO from ClinVar PMID:26467025
- Lmna (lamin A/C): ISO from ClinVar PMID:12702809
- Dnmt3a (DNA methyltransferase 3 alpha): ISO from ClinVar PMID:34315901
- Rac3: ISO from ClinVar PMID:25741868
- Bicra (BRD4 interacting chromatin remodeling complex associated protein): ISO from ClinVar PMID:25741868
- Ighmbp2: ISO from ClinVar PMID:14681881
- Hmgcs2: ISO from ClinVar PMID:25741868
- Slc25a24: ISO from ClinVar PMID:25741868
- Lrp2: ISO from ClinVar PMID:25741868
- Pik3cd: ISO from ClinVar PMID:17576681
- Rybp: ISO from ClinVar PMID:25741868
- Tmem208: ISO from ClinVar PMID:25741868
- Slc1a4: ISO from ClinVar PMID:25741868
- Pnkp: ISO from ClinVar PMID:25741868
- Bptf: ISO from ClinVar PMID:28942966
- Afg3l2: ISO from ClinVar PMID:25741868
- Ercc1: ISO from ClinVar PMID:25741868
- Clcn5: ISO from ClinVar PMID:25741868
- Ghr: ISO from ClinVar PMID:1999489
- Rbbp5 (RB binding protein 5, histone lysine methyltransferase complex subunit): ISO from ClinVar PMID:25741868
- Ppp2r1a: ISO from ClinVar PMID:25741868
- Cdc45: ISO from ClinVar PMID:28492532
- Egfr: ISO from ClinVar PMID:25741868
- Ccdc186 (coiled-coil domain containing 186): ISO from ClinVar PMID:33259146
- Epcam (epithelial cell adhesion molecule): ISO from ClinVar PMID:23462293
- Kras: ISO from ClinVar PMID:17056636
- Lrsam1: ISO from ClinVar PMID:25741868
- Herc1: ISO from ClinVar PMID:28492532
- Lama2: ISO from ClinVar PMID:25741868
- Sbds: ISO from ClinVar PMID:12496757
- Pus7: ISO from ClinVar PMID:25741868
- Scn3a: ISO from ClinVar PMID:28492532
- Fgf10: ISO from ClinVar PMID:25741868
- Aldh18a1: ISO from ClinVar PMID:25741868
- Map2k1: ISO from ClinVar PMID:25741868
- Gaa: ISO from ClinVar PMID:11949932
- Surf1: ISO from ClinVar PMID:10443880
- Smpd1: ISO from ClinVar PMID:12369017
- Notch2: ISO from ClinVar PMID:25741868
- Mpv17: ISO from ClinVar PMID:23714749
- Kdm6a: ISO from ClinVar PMID:23076834
- Ano1: ISO from ClinVar PMID:25741868
- Ski: ISO from ClinVar PMID:19114989
- Card11: ISO from ClinVar PMID:28492532
- Dpyd: ISO from ClinVar PMID:10071185
- Trit1: ISO from ClinVar PMID:25741868
- Capn15: ISO from ClinVar PMID:25741868
- Dhx30 (DExH-box helicase 30): ISO from ClinVar PMID:25741868
- Spart: ISO from ClinVar PMID:18413476
- Setbp1: ISO from ClinVar PMID:21037274
- Tgfbr2: ISO from ClinVar PMID:25741868
- Gatad2b (GATA zinc finger domain containing 2B): ISO from ClinVar PMID:25741868
- Slc7a7: ISO from ClinVar PMID:12402335
- Cul7: ISO from ClinVar PMID:16142236
- Brca2: ISO from ClinVar PMID:11802209
- Kcnq5: ISO from ClinVar PMID:28492532
- Kcnt1: ISO from ClinVar PMID:25741868
- Ifih1: ISO from ClinVar PMID:25741868
- Rrm2b: ISO from ClinVar PMID:25741868
- Ubr5 (ubiquitin protein ligase E3 component n-recognin 5): ISO from ClinVar PMID:25741868
- Ndufaf8: ISO from ClinVar PMID:25741868
- Pigq: ISO from ClinVar PMID:16199547
- Pnpo: ISO from ClinVar PMID:17216302
- Zswim6: ISO from ClinVar PMID:25741868
- Scn5a: ISO from ClinVar PMID:12106943
- Smarcal1: ISO from ClinVar PMID:25741868
- Chd7: ISO from ClinVar PMID:16155193
- Smc1a: ISO from ClinVar PMID:17273969
- Chd2: ISO from ClinVar PMID:23708187
- Cct6a: ISO from ClinVar PMID:25741868
- Kmt2d: ISO from ClinVar PMID:25741868
- Cdh23: ISO from ClinVar PMID:18429043
- Man1b1: ISO from ClinVar PMID:28940310
- Syn1: ISO from ClinVar PMID:25741868
- Col6a2: ISO from ClinVar PMID:17886299
- Kmt2b: ISO from ClinVar PMID:25741868
- Tlk2: ISO from ClinVar PMID:25741868
- Fktn: ISO from ClinVar PMID:10545611
- Palb2: ISO from ClinVar PMID:25741868
- Foxg1: ISO from ClinVar PMID:19578037
- Phka2: ISO from ClinVar PMID:10330341
- Ddx3x: ISO from ClinVar PMID:22722829
- Ankle2: ISO from ClinVar PMID:25259927
- Sox5: ISO from ClinVar PMID:25741868
- Gfap: ISO from ClinVar PMID:11138011
- Atm: ISO from ClinVar PMID:11298136
- Braf: ISO from ClinVar PMID:11313766
- Rnu6atac: ISO from ClinVar PMID:25741868
- Fig4: ISO from ClinVar PMID:25741868
- Dgkz: ISO from ClinVar PMID:28492532
- Dnm1l: ISO from ClinVar PMID:20696759
- Trpc5: ISO from ClinVar PMID:25741868
- Kcnj10: ISO from ClinVar PMID:24378235
- Dars2: ISO from ClinVar PMID:17384640
- Cdk13: ISO from ClinVar PMID:25741868
- Hmgcl: ISO from ClinVar PMID:12746442
- Kcnq3 (potassium voltage-gated channel subfamily Q member 3): ISO from ClinVar PMID:28492532
- Ube3b: ISO from ClinVar PMID:25741868
- Prss12: ISO from ClinVar PMID:25167861
- Naa15: ISO from ClinVar PMID:25741868
- Stil (STIL, centriolar assembly protein): ISO from ClinVar PMID:18414213

Genes annotated directly: ISO from ClinVar (90):
Actb Adam17 Adar Adnp Ago2 Arid1a Arid2 Atp2b1 Bcap31 Brpf1 Cacna1a Cic Clcn4 Cog4 Copb1 Csnk2b Ctcf Cul4b Eef2 Eif5a Eps8 Erf Fat4 Gba1 Gpd1
Grin2a Grin2d Hnrnpu Itga7 Jag1 Kcnk9 Lama5 Las1l Matr3 Med13l Mettl23 Msto1 mt-Atp6 mt-Cytb Mtor Myh7 Myh9 Ndufa12 Nexmif Nprl3 Nrxn3 Ophn1 Oxa1l Pacs1 Pappa2
Phactr1 Phip Pmpca Polr1a Pparg Ppp2r5d Prex2 Prps1 Ptchd1 Ptprt Rad54l2 Rai1 Rere Ret Rpl10 Samd9 Scaf1 Scaper Scn8a Shank1 Smarca5 Smarcd2 Smc3 Sms Stag1
Stag2 Stat3 Syne4 Syt12 Taf1 Trip12 Trrap Tubb5 Uba2 Unc80 Usp7 Wasf1 Yars2 Zbtb18 Zfp668

Further genes annotated to more specific terms (3):
- Fto (FTO, alpha-ketoglutarate dependent dioxygenase)
- Dpp9 (dipeptidyl peptidase 9)
- Hras (HRas proto-oncogene, GTPase)

Disease: Failure to Thrive
A condition of substandard growth or diminished capacity to maintain normal function.
Identifier: DOID:9001276
Parent terms: is a Signs and Symptoms
Child terms with annotated genes: cardiofaciocutaneous syndrome (7); Growth Retardation, Developmental Delay, Coarse Facies, and Early Death (1); Immunodeficiency 111 (1)
